# regulation of DNA repair

Organism: Schizosaccharomyces pombe
Source: Gene Ontology annotations
Aspect: biological process
Evidence codes: IBA biological aspect of ancestor; IMP mutant phenotype

Any process that modulates the frequency, rate or extent of DNA repair.

Genes annotated directly (3):
- mug51: involved in, IBA
- hhp2 (serine/threonine protein kinase (CK1 family) Hhp2): involved in, IMP PMID:8026462; IBA
- hhp1 (serine/threonine protein kinase (CK1 family) Hhp1): involved in, IMP PMID:8026462; IBA

Further genes annotated to more specific terms (11):
cdc2, cdt2, crb2, dfp1, dsk1, hsk1, pcn1, pph3, psy2, rad26, rad3

Identifier: GO:0006282
Parent terms: is a regulation of DNA metabolic process; is a regulation of cellular response to stress
Regulates: regulates DNA repair
Child terms with annotated genes: negative regulation of DNA repair (1); positive regulation of DNA repair (7); regulation of double-strand break repair (10)
